microRNA set: negative regulation of ferroptosis (GO:0110076)
Species: Mus musculus
Database: miEAA, GO Annotations indirect mature

microRNAs (25):
- mmu-miR-466i-3p
- mmu-miR-511-3p
- mmu-miR-425-5p
- mmu-miR-466a-3p
- mmu-miR-344d-3p
- mmu-miR-466l-3p
- mmu-miR-340-5p
- mmu-miR-410-3p
- mmu-miR-301b-3p
- mmu-miR-30e-5p
- mmu-miR-344e-3p
- mmu-miR-466e-3p
- mmu-miR-181a-5p
- mmu-miR-467g
- mmu-miR-329-3p
- mmu-miR-669m-3p
- mmu-miR-760-5p
- mmu-miR-297b-3p
- mmu-miR-1264-3p
- mmu-miR-362-3p
- mmu-miR-377-3p
- mmu-miR-466n-3p
- mmu-miR-466d-3p
- mmu-miR-124-3p
- mmu-miR-342-3p
